Organism: Homo sapiens
Source: Probes & Drugs

Targets (15):
- ALDH1A1 (aldehyde dehydrogenase 1 family member A1): biochemical pActivity 4.35
- CASP6 (caspase 6): biochemical pActivity 4.95
- DNMT1 (DNA methyltransferase 1): biochemical pActivity 5.17
- FFP: biochemical pActivity 5.05
- GAA (alpha glucosidase): biochemical pActivity 4.9
- KDM4E (lysine demethylase 4E): biochemical pActivity 4.75
- KMT2A (lysine methyltransferase 2A): biochemical pActivity 4.65
- L3MBTL1 (L3MBTL histone methyl-lysine binding protein 1): biochemical pActivity 5.25
- MAPT (microtubule associated protein tau): biochemical pActivity 4.65
- MCL1 (MCL1 apoptosis regulator, BCL2 family member): biochemical pActivity 5.31
- MEN1 (menin 1): biochemical pActivity 4.65
- POLB (DNA polymerase beta): biochemical pActivity 4.75
- RECQL (RecQ like helicase): biochemical pActivity 4.5
- TDP1 (tyrosyl-DNA phosphodiesterase 1): biochemical pActivity 5.0
- THRB (thyroid hormone receptor beta): biochemical pActivity 4.4

Compound: PD198046
